# HP_FUNDUS_HYPOPIGMENTATION

Organism: Homo sapiens
Source: MSigDB 2026.2.Hs, Human Phenotype Ontology

Fundus hypopigmentation. Generalized or focal reduced pigmentation of the fundus, evaluated in the context of skin and hair color. Fundoscopy may reveal a low level pigment. [https://orcid.org/0000-0003-0986-4123]

Members (30):
- ALDH3A2 (aldehyde dehydrogenase 3 family member A2)
- BLOC1S6 (biogenesis of lysosomal organelles complex 1 subunit 6)
- CACNA1F (calcium voltage-gated channel subunit alpha1 F)
- CHM (CHM Rab escort protein)
- COL4A1 (collagen type IV alpha 1 chain)
- EDNRB (endothelin receptor type B)
- EPG5 (ectopic P-granules 5 autophagy tethering factor)
- FOXC1 (forkhead box C1)
- FSD1L (fibronectin type III and SPRY domain containing 1 like)
- GGCX (gamma-glutamyl carboxylase)
- GPR143 (G protein-coupled receptor 143)
- GUCA1A (guanylate cyclase activator 1A)
- GUCY2D (guanylate cyclase 2D, retinal)
- IFNG (interferon gamma)
- KIF7 (kinesin family member 7)
- LAMB2 (laminin subunit beta 2)
- MC1R (melanocortin 1 receptor)
- MITF (melanocyte inducing transcription factor)
- MTTP (microsomal triglyceride transfer protein)
- OCA2 (OCA2 melanosomal transmembrane protein)
- PAX3 (paired box 3)
- PAX6 (paired box 6)
- PRPH2 (peripherin 2)
- SLC25A15 (solute carrier family 25 member 15)
- SLC45A2 (solute carrier family 45 member 2)
- SOX10 (SRY-box transcription factor 10)
- TRIM44 (TRIM family member 44)
- TSC1 (TSC complex subunit 1)
- TSC2 (TSC complex subunit 2)
- TYR (tyrosinase)

Exact source: HP:0007894
